Organism: Homo sapiens
Source: miEAA, NPInter precursor

microRNAs (2):
- hsa-mir-181d
- hsa-mir-181c

microRNA set: NONHSAG037691
